# neural crest cell delamination (GO:0036032)

Organism: Mus musculus
Source: miEAA, GO Annotations indirect mature

microRNAs (1):
- mmu-miR-9-5p
